# piRNA cluster binding

Organism: Drosophila melanogaster
Source: Gene Ontology annotations
Aspect: molecular function
Evidence codes: IDA direct assay

Binding to piRNA clusters, double-stranded DNA regions that give rise to PIWI-interacting RNAs (piRNAs).

Genes annotated directly (1):
- cuff (cutoff): enables, IDA PMID:28420675

Identifier: GO:1990470
Parent terms: is a sequence-specific double-stranded DNA binding
